Disease: Sifrim-Hitz-Weiss syndrome
Species: Danio rerio
Database: Alliance of Genome Resources disease annotations
Description: An autosomal dominant intellectual developmental disorder that is characterized by developmental delay, speech delay, usually mild-to-moderate intellectual disability, and variable congenital anomalies in other systems and that has material basis in heterozygous mutation in the CHD4 gene on chromosome 12p13.31.
Identifier: DOID:0070529
Synonyms: CHD4 neurodevelopmental disorder; CHD4-related neurodevelopmental disorder; CHD4-related neurodevelopmental syndrome; SIFRIM-HITZ-WEISS MULTIPLE CONGENITAL ANOMALIES-MENTAL RETARDATION SYNDROME; SIHIWES
Parent terms: is a autosomal dominant intellectual developmental disorder; is a syndrome; is a Multiple Abnormalities
Evidence codes: IEA electronic annotation

Associated genes (2):
- chd4a (chromodomain helicase DNA binding protein 4a): implicated via orthology, IEA based on CHD4 (Hsa)
- chd4b (chromodomain helicase DNA binding protein 4b): implicated via orthology, IEA based on CHD4 (Hsa)
